# AT5G63260 (part 1 of 4)

Organism: Arabidopsis thaliana
Source: AGRIS AtRegNet

DAP-seq targets, PMID 27203113 (10584):
DUR, SYP72, NF-YA6, AT3G47140, AT2G25730, AT4G11320, AT1G68360, DOR, ERF10, PUB12, AT3G16940, AT1G66310, MKS1, AT2G29300, AT2G24330, PIL1, AT2G31520, AT4G10740, AT5G28765, AT5G14770, EMB3105, AT3G21920, AT5G50115, AT1G80810, BARS1,
AT2G16668, AT3G62380, AT3G63450, FMO GS-OX5, AT1G50110, AT1G30660, AT3G58540, MBD9, AT1G24510, AT1G67010, AT5G37790, BT4, AT5G37160, AT4G31760, AT1G11145, AT1G48970, AT5G08520, AT3G21570, AT4G24480, STN1, AT5G14495, GAPA-2, AT3G26511, AT3G10180, AT5G11130,
AT4G17310, AT1G76070, AT3G04130, AT1G65352, AT1G53039, ZIFL2, AT4G32860, AT1G33070, AT3G07274, AT5G48860, AT5G58610, RIN2, MLP-300B, AT3G59850, AT1G20970, QUL2, AT4G29360, SUF4, AT2G32487, SAG20, UGT78D3, AT3G54680, CPZ, EXO70E2, AT4G31441,
AT1G53330, AT2G02520, SEC8, TPPF, MYB66, EXL4, UGT89B1, AT3G42390, SDH4, AT3G47120, XTH15, BRL2, ESE1, NAC101, AT1G29650, AT5G24200, AT3G10680, CIP111, IMK2, AT5G42203, MUB1, AT4G24710, HDG11, AT4G08455, VTC2,
5-FCL, AT2G41830, AT5G48630, PHO2, APK3, MES15, AT5G39205, AT1G07920, AOC2, AT5G64690, AT5G62260, EPS1, IMPA-4, MAP70-5, TBL36, AT4G10520, AT3G57010, AT5G24260, AT2G06973, AT3G58290, AT1G54950, AT2G48060, AT3G48380, G6PD6, MEE59,
AT1G37113, AT1G63960, AT4G16500, UMAMIT30, AT3G03370, AT3G43900, ACLB-1, AT1G08315, YUC3, AT5G18420, AT1G03590, AT5G56560, AT5G16110, MGT5, AT2G18910, IPK2BETA, VPS26B, AT5G14280, CGA1, GolS5, DUF4, AT2G42560, AT1G46048, AT1G50590, AT1G22670,
AT1G68240, AT1G02760, AT3G49950, AT3G09970, AT1G21010, AT2G46662, SAD1, AT1G19830, AT2G01710, AT5G44290, AT5G38960, AT2G16860, AT1G43040, AT4G09500, BCP1, EDA6, AT2G05760, AT5G33410, AT4G30170, AT4G32800, AT1G69140, PAL4, MYB1, CNGC14, GLR1.3,
HSI2, AT1G37120, AT1G58007, AT2G41790, AT4G01090, RPL23AB, AT5G65500, AT1G62421, AT5G54531, LPA2, ROT3, AT5G21910, AT2G04041, MIR173, AT3G22968, NOV, AT2G16620, AT5G47740, EMB2752, AT2G16890, AT5G44360, AT5G20970, EXO70F1, AT2G40995, AT5G54560,
AT5G48510, ADA2A, CNGC15, AT5G10040, AT1G60820, AT4G09965, GMII, RBL, AT1G29965, AT3G07150, AT4G09580, IBH1, AT3G05760, AT3G30590, AT4G12500, SUVH9, AT1G26773, AT1G32110, AT5G41500, AT1G22610, FUG1, PI-4KBETA2, AT3G50800, AT4G10414, AT2G25790,
ARR6, AT3G14190, PLA-I{gamma}1, HKT1, UBC8, AT5G07980, AT3G30214, BR6OX2, AT5G27925, AT1G03365, AT3G48440, PRR2, AGO5, CDC48B, PHI-1, AT5G61720, AT5G41310, AT3G04660, MT2B, AT4G22560, NHX8, AT5G34833, VPS34, MYB100, VHA-A2,
AT5G45350, UGE5, AT4G26790, AT2G18010, AT5G57070, AT2G22750, AT2G36570, AT1G47946, AT1G04790, AT5G04210, ICS2, AT3G58880, SRF7, AT3G42700, BZIP9, ATCHX1, MIR166c, AT2G03291, AT1G14688, AT2G20280, AT4G32160, AT2G24513, AT5G41720, AT3G60910, AT3G23170,
AT2G10226, AT1G77682, PRMT1A, AT5G22210, SIGC, ALB4, AT4G16750, EME1A, AT1G29540, AT4G14490, AT1G68250, EDA40, AT1G25570, AT1G52110, CLE18, AT2G42080, JR1, AT3G49540, EHB1, RSL1, SIP2, AT5G41030, CUC2, RHA2A, AT1G18290,
AT2G34240, BPM3, AT5G66950, AT1G05120, VIK, AT5G06330, AT4G39170, ABCB13, UCNL, Kin3, AT2G23780, AT3G50520, AT2G37160, AT4G29090, ARO4, AT1G29520, DJ1A, SRO2, AT3G14830, AT2G22941, NAM, AT2G33720, AT1G27008, ILP1, AT2G34350,
BETA-OHASE 1, CIB5, CYP705A28, AT4G19095, 4CL5, AXR1, TBL14, AT3G44757, AT2G22345, CYP71B26, AT3G21100, AT2G24761, AT3G21690, SLAH3, AT3G27870, GIL1, AT4G24910, AT1G20820, AT2G15520, AT4G23670, AT1G26911, AT2G40700, AT5G10750, MIR395d, AT1G53950,
MUG6, IDL5, AT4G26680, SK7, AT1G30350, AT1G80200, BZIP25, ACAT2, SNC4, AT2G42970, AT3G15260, AT4G14165, AT5G07215, AT4G18205, NIP2;1, NRPC2, AT1G04800, CO, AT2G12770, AT2G03630, AT3G61947, AT1G20380, AT3G49725, LCR31, AT5G20670,
CHR42, AT3G49610, AT4G14330, CID3, OFP16, AT1G58561, XRN3, AT4G13470, TRFL6, AT4G35380, AT4G21260, AT2G18920, AT1G10455, AT2G31620, HDA14, NUDT10, CSD1, PER4, AGL62, AT5G65920, LUL3, AT5G33330, cdc2cAt, AT3G30250, NP3,
AT1G58265, AT1G26799, TPC1, AT2G34800, AT1G21800, FLA15, AT5G13880, BGLU40, DGR2, ASML2, AT4G38560, AT4G08490, AT1G57600, AT4G13990, LAC1, AT5G18220, AT5G22730, SPY, AT5G51770, GATA2, 4CL1, AT5G45570, AT3G62080, EMF2, Lhca5,
AT2G28660, AT1G29950, AT1G07520, AT4G30690, AT1G17850, ARF9, GATL7, AT5G17840, AT1G36942, AT5G41750, AT1G73650, HYR1, AT5G33428, AT4G05018, AT5G03600, AT1G73180, LRL2, CRR3, AT3G47610, CAX5, AT4G16105, PP2-B15, AT5G65575, AT1G45180, AT2G13410,
TSF, AT5G39880, EIF4G, AT5G35932, AT1G11160, AT5G33075, AT2G32150, HAB1, AT2G10130, NIP5;1, AT5G58412, DDB2, AT1G11112, AT1G72570, AT3G25030, U6acat, MES7, AT3G50808, AT5G11220, AT4G30400, GONST3, NAC070, AT3G29771, WNK1, AT2G39560,
AT1G13000, AT1G66870, AT3G21610, AT1G30050, ABCG18, APK2B, ABCG23, AT2G28580, AT3G08930, AT2G32450, AT1G04770, AT3G30280, QWRF2, AT3G24710, DSEL, RAB7B, AT5G62420, AT4G34140, AT5G09830, AT1G52300, AT5G28886, AT1G31900, AT5G40750, AT4G35240, AT1G69485,
Tic32-IVa, AT3G27540, AT4G34555, AT5G05830, AT2G20100, BASS2, AT5G04550, MUB6, AT3G60960, AT2G41620, MIR866, ADNT1, AT5G02480, AT3G45070, GLX2-1, AT1G28080, CLPP3, AT1G07750, AT1G05925, BGLU24, SYD, AT5G57910, AT5G64343, AT2G30660, AT1G47380,
SDG16, GLR3.6, AT1G69250, CRF2, AT3G16820, RALFL8, AT5G63020, XCT, TTL4, AT2G40990, FAF1, AT3G12915, AT2G38465, AGD2, AT5G29635, BCAT7, AT5G64450, AT5G27530, PECT1, Cand1, HB17, AT2G13470, AT5G35753, AT2G23067, AT2G03930,
AT1G21610, AT5G03750, AT1G32928, AT2G25780, AT2G41745, AT1G63320, AT1G62170, AT1G61090, EMB2794, AT1G77525, ABCG25, AT3G56430, AT1G52490, NUDT20, GILT, AT5G25200, MAM1, HB2, EC1.2, AT4G13550, SCL30, RBL2, AT2G30380, AT1G55460, RING,
AP2, AT3G12320, emb1138, AT1G30820, AT4G30330, AT4G02220, AT1G48325, MYA2, AT4G11170, AT5G65685, AT3G05345, VAR3, SMG7, AT1G62766, GulLO3, PRN, AT1G36100, MIRO1, PPOX, AT1G54575, AT5G28888, AT5G07030, AT2G38260, QUL1, ATIM,
FOLK, AT4G33290, CRC, AT3G28315, AT1G76728, AT4G03364, AT2G47500, AT1G73470, AT3G52920, AT2G34380, AT2G33255, AT2G10557, AT2G27270, AT1G79470, AT2G24440, AT1G73020, AT5G10130, AT2G05914, AT5G35160, AT5G13240, IAA8, AT5G32404, AT1G53370, AT4G22440, WHY1,
AT3G07300, CPL5, EGY1, MCM4, AT4G11670, ICK5, AT2G13363, AT1G43120, AT5G02340, AT5G20120, AT2G47440, UGT76C2, AT2G23840, AT5G35860, SHH2, AT1G51970, ALDH6B2, AT3G62900, PAB2, AT2G45300, MAF3, AT4G20320, AT2G39420, AT4G39040, CLO4,
AT2G34340, AT1G43665, ARLA1D, AT5G49320, AT4G17960, AT1G36640, SPT, YUC9, AT1G75460, AT4G36925, AT3G29175, CKX1, CHUP1, AT1G36290, AT1G12805, RGF4, TPS7, AT5G56220, EDS5, ABCG16, NIA2, AT1G23510, AT5G25840, AT2G43795, AT2G22420,
AT1G21475, AT4G28005, AT3G30841, ATHM2, CYP71A14, AT4G19800, AT3G14172, AT1G02070, SRG1, AT2G19240, AT1G69570, LYM1, UAP56a, AT2G11320, PEX11C, AT3G31367, AT3G13062, AT5G11840, ABCG9, AT1G66460, AT1G09980, ALL1, AT5G58530, AT1G71710, PRMT3,
KELP, AT4G06537, HVT1, AT3G43780, AT3G51470, AT2G37650, PIP5K1, AT1G61240, GSL12, CIPK4, AT3G14320, FUT3, AT1G23700, NTMC2T6.1, AT3G58240, AT3G05390, AT2G18590, PGP10, AT1G61710, SOS3, AOC4, AT2G25460, AIP2, PGLP2, AT5G44770,
AT1G31720, AT4G39020, AT5G16030, AT2G37670, AT1G73660, SLT1, emb2170, ENODL4, AT5G23100, AT1G29670, AT1G32520, AT2G19650, KNAT3, ATR1, AT3G01300, FLU, SOS4, AT5G18065, AT5G42591, AT3G47295, RLP44, PAP1, AT5G38070, AT2G16240, AT5G66455,
SK19, SRF6, AT3G53668, AT2G25100, AT5G61970, ASHH1, OLEO3, AT5G37230, AT5G63710, AT4G29650, SUR1, LEA, RIP4, AT5G39450, AT3G32894, AT2G39710, TIR1, WOX2, AT3G25570, GAUT12, AT3G49230, AT5G58330, IGMT2, AT5G26233, RHA1,
AT3G09010, AT1G16670, AT5G57150, AT1G19010, AT3G44783, PP2-B14, AT3G44171, AT5G50011, MPPalpha, YUC2, AT1G48980, AT2G46910, RR23, CRK2, AT3G06920, AT4G01180, TRO, VIM1, WOX7, AT2G36410, NUC, SRS6, AT2G15270, AT3G42535, AT5G43695,
CLE43, ADA2B, GAD3, AT1G27580, AT1G08440, ARI2, AT1G05675, CERK1, LHW, COL9, AT2G19930, AT4G03920, AT4G19191, HA6, AT5G52840, AT3G15010, AT3G55650, HO2, AT3G26860, PP2-A7, AT1G26940, emb1187, CYCB1;3, EMB2799, TOR,
AT4G14380, CDT1A, AT1G14770, SDG14, PDE338, SPL14, CLUB, DEG11, AT2G44760, LUL4, UMAMIT11, ARA4, AT1G56500, AT1G17680, AT2G02795, AIR3, AT5G57120, AT4G12115, AT5G26810, AT1G65150, AT1G66250, AT3G18180, SEC6, PA2, WRKY35,
HB-8, GRF11, Phox4, PID, UPL7, AT2G07790, AT5G09800, HDG3, MUM4, AT4G14390, AT2G15700, KCS19, AT4G07825, AT4G21140, rps15ae, NADP-ME2, MEE55, VPS45, CLE22, AT2G07789, CK1, AT1G70518, AT5G45920, NAC010, AT1G63570,
IPP1, FBP7, AT4G12432, AT3G21950, UBQ12, SPC98, AT1G05785, TT4, AT2G19880, AT2G27775, WRKY27, AT5G01712, CYP71A25, MAPKKK7, PBRP, AT3G28310, AT5G01050, AT4G38780, AT3G43610, AT2G20595, CYP705A9, AT5G23380, AGO6, AT4G11945, GLN1.3,
AT1G64850, FAS1, AT1G32690, PID2, AT3G04050, CRY2, AT4G38790, AT2G11640, AT5G38010, AT2G07180, SRF8, AT2G17760, AT5G29890, AT2G19420, AT2G13150, AT3G30716, FUT6, PFA-DSP1, AT2G31981, AT4G07430, IAA28, AT1G20135, AT3G59110, ACD5, MYB30,
RIN4, ACD32.1, AT4G37860, AT1G31485, AT5G28497, AT2G07500, AT4G32600, AT4G18340, AT5G32440, AT1G44286, AT3G29620, AT5G40290, AT4G33850, AT1G62320, AT5G53720, CAND1, SEOR1, AT3G04855, AT3G18500, AT5G28940, AT5G15853, AT4G08090, AT1G36890, AT2G04047, FAD2,
PDLP7, GASA6, AT5G36223, AT4G15610, AT3G59620, AT1G06420, Toc90, AT4G09150, GC6, ERD4, AT3G20155, AT5G25500, bZIP19, AT5G37875, AT5G47430, PUP6, AT3G49520, PYR1, AT2G07520, AT3G43050, AT2G12910, AT5G64230, AT2G15325, AT1G53430, AT3G17520,
IPT2, HA11, AT3G46690, AT1G23040, AT3G60450, AT1G31935, DGK7, AT3G25840, LCR57, AT1G23150, AT5G28560, AT5G51670, AT1G53380, sks5, AT3G28430, AT4G37830, AT4G16008, AT1G36960, AT2G23060, CYP94D2, AT5G50100, LOL2, AT1G71866, bHLH121, GYRA,
AT1G27660, AT5G23480, AT2G13705, AT5G32470, AT4G35655, AT3G30220, AT5G47900, RAC10, AT5G55508, AT5G58100, KCS7, AT5G25102, AT3G21670, MST1, MLO4, AT5G61530, AT5G05900, AT2G40420, BEE1, PIS2, AT4G36032, AT1G66080, AT2G38100, AT3G22022, ATTPPA,
AT4G32990, CYP71B38, SADHU5-2, AT1G61360, IREG1, AUG3, AT1G51050, AT1G12650, AT4G25410, AT2G38970, AT4G13200, AT3G07190, AT1G10300, AT3G55930, AT3G28780, AT5G05960, CKL13, GPX8, AT5G34770, AT1G50325, AT3G60320, TBL2, AT1G43680, AT1G76240, AT3G32925,
AT1G04040, AT3G02630, AT1G15120, AT5G62080, AT3G27420, AT4G25690, AT4G24310, CEL3, AT3G62050, AT1G51380, AT2G19700, BOB1, AT2G13469, UCN, CLP2, AT1G22730, AT1G23100, AT5G35341, PLC1, AT5G64572, TBL32, AT5G47250, AT3G01961, RALFL29, RPL12-B,
TRP1, AT1G07560, AT2G07550, AT1G54070, AT5G57887, AT1G72420, AT1G23935, PARG2, AT1G33475, AT3G16330, IBR5, APPR6, LOG1, AT4G12275, LPPbeta, AT1G10717, AT2G04580, AT3G04721, SRP2, AT4G26620, AT1G31940, MYB87, HDG1, ATH1, AT4G00320,
EOL2, sks12, AT-IE, MSH4, UMAMIT35, TPR9, RAP, AT2G40720, AT1G29120, NRT2.6, AT1G08350, AT2G26100, GPP1, AT3G22970, AT5G56690, AT5G06700, AT4G05080, AT3G42712, AT1G80450, CRA1, AT1G69760, PIRL4, PUB13, AT1G08035, AT5G04120,
CYP71B20, AT3G51670, AT1G31490, AT5G42670, GALS1, BSK6, ANX2, AT2G46940, DEG15, AT5G40060, AT1G05894, AT4G02465, AT5G24620, AT5G07152, AT5G25770, UNE12, RLP56, TBL35, AT5G14520, AT5G19740, AT1G54430, AT1G51530, AT5G09345, AT1G04684, AT3G11600,
AT1G34470, IDD1, AT1G35790, AT2G27375, AT1G33600, AT3G43715, AT3G57120, AT3G02242, AT1G18270, AT3G19663, AT4G00910, CLE7, AT1G09710, AT4G29930, CYP71B19, CFIM-25, AT2G44210, AT1G54955, AT5G02700, RABA1d, ABCB22, AT5G40620, AT1G43624, ATGP4, AT1G42700,
AT3G16660, AT1G45010, MYB116, AT1G47705, HXK1, emb2735, CRY3, AT5G66420, AT5G57130, AT3G11000, AT4G31100, UMAMIT34, IGMT5, AT5G42053, AT2G37520, LAC5, emb2410, AT2G16560, AT3G56160, AT3G56580, AT5G13620, WRKY65, AT4G28800, AT4G32175, AT2G24690,
AT2G42640, ML1, MT2A, AT3G50610, AT4G18260, AT5G35603, PDLP6, AT1G44920, AT5G04860, AT5G04500, AT3G11180, ACS7, RUXF, HMA1, PEX11A, AT3G49640, SRS2, AT2G26190, DEG2, THO5, CYP702A3, AT1G51080, AT3G11280, AT3G02320, AUG4,
THX, SHM7, AT3G10250, AT4G14990, BAC2, SCPL32, CCT2, FtsHi1, NEK2, AT2G15045, bZIP44, AT5G51812, AT1G56418, PCR2, AT3G26561, AT1G26170, AT5G41300, ORP4C, AT4G39830, AT1G72790, AT1G31430, AT1G42816, ECA4, RAP2.4, AT1G03640,
C/VIF1, AT1G67000, SKIP2, AT1G09480, AT5G66816, AT3G02390, AT1G42450, AT1G47410, KCS8, AT5G16010, ATBFRUCT1, AT4G00270, AT4G00560, CLE2, AT1G40091, AT3G21040, AT1G31250, bZIP, PME5, AT3G14890, IPT8, AT3G47230, FAD3, SWEET2, AT1G69572,
SYP81, AT3G06019, AT1G58242, TMAC2, AT5G33259, GTR2, TBL34, AT5G26090, AT5G19095, AT3G45242, AT1G72720, AT3G13228, AT2G17036, AT3G09830, AT4G09950, SCC3, AT5G04885, AT2G40765, REM22, AT3G22070, AT1G68580, AT4G31140, AT2G34120, AT3G06145, AT3G25480,
GPK1, AT5G16740, NRP1, SADHU2-1, bZIP6, AT2G22460, AT1G07100, AT5G13181, AT5G53570, AGP31, AT5G55900, DUF2, AT2G40711, AT5G49990, AT2G31940, MYB19, AT3G30640, TRM27, AT1G62660, BAP2, SBT5.4, AT2G40350, DL1C, AT1G64100, AT4G04630,
AT1G80120, HB-3, PUM4, AT2G23171, ABCI7, SCPL34, HAM4, CYP705A12, SHW1, EXO70H4, iqd33, XTH7, ASL1, RALFL22, AT1G31370, CYP707A1, PBL1, SPL5, AT3G09440, LACS8, AT5G26330, COL2, AT2G22802, AT3G09080, AT2G16810,
SKS2, AT1G76830, AT1G06470, AT4G35985, AT3G29034, CAX2, AT4G16807, UGT71C3, AT5G57100, AT1G14130, U3B, AT4G10730, GLY3, CLE45, FBA4, AGL72, AT5G39581, AT3G14920, AT5G20700, AT4G21323, AT1G49330, AT5G14860, AT1G35630, AT1G03720, AT1G29560,
AT5G22150, BGAL11, AT5G24880, AT1G52610, AT1G51172, AT5G47690, OTP43, NRT2.3, MYB36, GATL5, AT5G23250, AT3G21140, AT4G04940, IDD4, AT5G01660, SIRB, AT4G01590, AT4G16670, AT4G36580, GRF1, AT4G30600, AT1G29740, AT5G60142, MIOX5, AT2G14692,
D6PKL1, XRCC2, APY1, AT2G45530, LON2, CLT1, AT3G50350, AT5G39850, TIM8, AT4G13730, AT4G16790, AT4G22740, AT5G51680, AT1G61750, AT3G62840, AT2G06500, AT5G10060, AT2G40440, AT4G39672, AT3G22142, GONST1, AT2G30050, AT4G17800, AT1G67365, AT1G67340,
bZIP16, AT4G13580, AT5G09450, AT1G73530, MUR4, AT4G35905, AT4G23340, AT5G14230, AT4G18530, AT1G24388, NRPD2B, AT5G24690, CKX7, AT1G77095, HAT1, AT3G13990, AT4G26810, AT3G44960, AT1G78095, MPL1, STT3A, AT4G19410, AT3G27470, AT5G12890, AT5G52680,
AT4G24820, BRL1, AT2G04540, MAPKKK15, ACA10, AT4G38370, AT2G26120, AT2G28480, AT5G18920, AT1G30260, AT5G07685, PUT4, AT3G33055, AT2G31290, AT2G36650, AT5G36960, PLIM2b, AT3G50620, AT2G18193, AT5G64710, SDR5, AT5G04310, AT1G41840, AT5G45640, AT3G12010,
AT3G26450, AT3G44755, AT4G19925, AT5G38200, AT1G09575, AT4G26490, AT1G53785, AT3G16280, AT2G26440, AT4G17100, PEPC1, AT5G17960, AT3G59610, ABCI11, SFGH, HTB2, ABCC3, AT1G52700, AT3G51720, AT1G06200, AT1G17340, AT1G04560, AT3G61490, CNGC8, GLR2.9,
AT5G26610, AT4G14403, AT2G15590, MAPKKK17, AT3G58370, AT5G60945, AT3G61790, AT1G30760, AT2G13274, AT5G59130, AT3G02250, AT3G15970, AT5G43403, IDD11, AT1G52310, AT3G24420, AT2G20170, AT1G62214, AT4G26390, MOS6, WRKY47, MAP1D, BRS1, AT3G01940, AL1,
AT4G08596, MYB73, CLE25, AT3G42316, AT5G26800, CYTC6A, AT2G42030, SSR16, PIN1, AT1G69480, GDAP1, AT5G49280, AT1G11915, AT1G70782, AT4G08145, MIR166e, AT1G70960, AT2G02190, EXPA10, AT4G08096, WLIM2b, HGL1, AT3G62580, AT2G38090, ANNAT1,
TCP5, AT1G72270, AT5G25800, HTH, AT5G57290, KUP7, ER, AT3G12130, AT1G63480, AT5G33381, AT2G27440, AGL90, TRH1, AT3G17890, EXPA6, AT3G57340, PCFS4, AT1G73580, GA20OX3, BSL2, CYP72A7, REV3, AT5G41690, AT1G15757, AT3G23900,
AT3G49210, AT5G17073, AT3G24680, CSLG2, AT2G31335, AT5G02220, AT4G10370, AT2G32415, AT2G04500, AT1G26235, AT3G21360, PGI1, ZIP1, AT2G18969, AT4G19220, WOX1, AT1G74010, AT5G51195, iqd17, AT3G12012, AT1G29100, CYP5, AT4G39195, AT5G64816, AT5G55580,
AMY1, GSTU20, AT5G11080, AT3G14730, NAP1;1, AT5G56544, tny, AT2G05810, ECH2, AT1G67900, AT1G51620, AT4G22485, AT2G10910, AT2G47390, AT3G46420, UPS1, AT5G38170, CIL, AT2G39980, LCR47, AT1G77700, FdC2, SIAR1, VIM2, AT5G03140,
AT1G05835, AT1G26200, AT2G37930, AT5G57040, AT3G30510, GA2OX2, AT4G08860, AT5G54030, DHDPS1, AT5G06400, AT1G04840, CRK20, AT5G08500, AT1G52990, CKI1, IDD2, AT5G08670, SCPL19, TPR12, PYL12, AT4G40011, AT1G35980, AT3G01730, scpl46, GAMMA-TIP,
AT3G50376, AT3G13662, AT4G10300, RAD52-1, AT1G56630, AT2G40390, TRFL7, AT5G10020, AT5G37070, AT3G16851, MPK5, UMAMIT10, XK-2, AT1G10865, AT4G31030, AT3G28220, AT5G32136, AT1G56460, AT3G09380, AT2G47630, AT3G26750, AT2G34670, KAN3, AT3G24510, BXL2,
AT2G34200, BGLU46, CNX1, AT1G69990, AT1G59780, AT4G23930, CAM1, PDF1.2c, AT2G05350, RLP38, AT1G32670, AT5G38570, AT4G39880, AT5G65560, AT1G77540, AT5G49120, MIR319c, PIP3, AT2G31390, CIPK18, HVA22H, AT4G30990, AT2G16760, AT4G34090, STOP1,
NST-K1, FCA, Fes1C, SS1, AT3G48344, AT5G27902, AT5G02910, AT1G69660, UNE4, AT3G18450, AT3G29300, IDN2, AT5G43870, ATCTH, AT4G20430, AT1G03040, AT2G36710, PP2-B8, PME1, IQD3, AT5G23027, AT4G37850, AT1G64880, AT3G21215, AT1G05170,
Tic62, HB51, AT2G10260, AT5G65676, AT2G06922, CYP81F2, IBM1, AT4G07932, AT2G40120, AT1G27330, AT5G57960, AT5G40540, PAB1, AT1G55820, MAML-4, AT1G28640, AT4G13690, AT2G14270, AT3G24150, ARP9, sks17, AT1G14315, AT3G11930, AT4G21920, ACO3,
AT5G26100, AT3G50123, AT5G45200, MYB34, AT4G18425, OSM34, AT1G43777, RBP47C', AT5G13370, AT4G19633, WOX4, CYP708A2, AT2G30150, NDL1, DXR, NAC047, AT4G21437, AT2G26500, NPR1, AT5G66050, AT5G20770, AT1G29850, AT5G06790, CYP86A7, FMO GS-OX3,
AT3G29515, AT5G47020, AT4G26990, AT2G40820, AT2G45460, AT5G18540, AT3G43623, MAPKKK5, AT4G03610, AT1G62970, AT1G68080, SPX2, AT4G31280, AT1G77855, AT4G19460, RALFL4, AT1G70130, AT5G63135, BIM2, AT5G11475, NHL25, AT1G78070, LARP6a, AT2G40640, AT5G51570,
AT4G34400, AT1G22160, AT1G01630, AT5G45170, RH39, APK, AT1G78820, AT3G18777, HAT3.1, CP1, CRU3, AT2G31751, RPS2, AT4G21705, AT5G57840, GL2, AT5G45000, AT1G30060, PUM7, AT2G11410, AT3G57450, AT5G43150, AT1G16000, ASP1, AT5G62750,
AT5G25590, GSTT2, AT3G59415, AT5G02025, MAA3, AT3G28770, BRG2, AT5G03870, TRY, AT1G68905, AT3G06480, AT4G02910, AGL33, SAUR36, RGS1, AT4G07524, AT1G53635, AT2G12510, AT4G11550, AT4G16240, AT4G27840, AT3G60730, AT1G50950, AT4G22000, AT3G59460,
CYSD1, SGT1A, AT3G31910, AT5G10455, AT2G27980, AT1G10850, AT5G52280, AT1G72250, CB5-D, BSK1, UBC20, AT3G13800, AT5G18980, AT3G05600, AT1G35960, JAG, AT5G57860, AT1G21528, AT1G27100, AT2G06660, AT3G25510, AT4G39753, IPT5, KLCR2, AT1G48080,
ADR1, AT3G44705, AT1G23390, TBL28, NTL, AT1G13310, AKR4C10, GA2OX8, MYB61, AT2G34186, MYC2, SHV2, FLC, AT3G62460, AT2G40020, AT1G33510, OLEO1, WAK4, AT3G22290, AT5G04610, AT4G26410, AT1G07580, AT1G29041, AT4G38760, SRF2,
AT1G77330, AT3G24670, FRD3, AT4G10265, GONST2, bZIP70, HAC2, AT1G21520, AT3G48840, AT3G30370, SR1, AT2G31140, EXO, AT1G21090, GLT1, AT4G30410, BOP1, AT3G30335, AT1G68735, DAD1, TAS1B, CNI1, GLR1.1, bZIP3, TTL1,
AT3G59880, AT5G15990, GLR3.5, AT5G20600, RAD54, AT3G04000, AT3G47150, GRP9, AT2G30480, AT3G21290, CESA5, AT5G46120, AT1G80360, AT3G43420, ICL, AT5G14030, AT3G45095, AT3G28840, AT5G50012, CSTF77, MYB33, AT1G69420, AT4G18335, AT1G72490, HMGB5,
AT1G19025, AT4G01975, G6PD4, HDG9, MYBC1, AT2G32110, SCAB1, AT3G27550, ASE1, AT5G56975, Cpn60beta3, AT4G37440, GALS2, AT1G17090, AT2G35810, AT5G53740, CYP71, AT3G60110, AT1G51830, AT3G07320, AT5G59080, AtNug2, AT2G28690, AT1G43300, IQD6,
AT5G63180, AT2G19060, AT5G52390, AT5G18840, AT2G04770, AT3G01202, ACS2, TOM3, TLP3, AT1G27385, WRKY66, HIPL2, AT1G08710, AT2G13542, AT3G18700, AT5G23760, AT5G28600, AT5G04480, WRKY36, AT2G36090, CDI, AT4G38350, BZIP53, HIPP21, AT5G16610,
AT4G30020, AT4G37380, AT4G04730, AT2G27505, PSK4, EXPA19, AT3G23605, AT2G02830, AT2G14793, AT4G08970, AT4G20040, AT1G75260, APC11, AT1G24095, PHYLLO, AT5G31412, AGL95, AT4G39675, PDF2, AT1G48510, TFIIB, AT5G45116, AT2G19290, FT1, AT5G53820,
AT3G30737, WRKY21, AT3G22421, OPS, GALT1, AT2G23985, AT3G17570, AT1G16905, LSH7, LECRKA4.3, SKIP6, ARK3, AT3G30724, AT5G25410, PNC2, AT4G02930, AT2G24230, AT5G03460, AT1G35143, AT5G47830, AT1G37037, GATL2, AGP15, GSTU4, AT1G33160,
AT3G07540, PLA2-ALPHA, ARAC5, COL1, AT1G71700, ARABIDILLO-2, AT3G43620, PERK8, PFK1, PYL4, BGAL10, LPPepsilon2, AT2G30220, AT2G32710, AT1G17345, MIR165b, PRK, MSH1, AT1G73380, AT5G56100, AT2G27402, MBD3, BRM, AT3G08960, SNF7.2,
MBD13, AT5G54830, AT1G11620, D27, MVD1, AT4G39700, ATK4, AT2G25770, HL, AT5G02740, AT2G48020, AT1G34590, AT2G42330, LBD33, HDG12, AT3G12640, AT4G07330, AT3G24530, LTO1, IQD26, AT4G13500, AT5G38910, AT1G34400, UMAMIT17, UGT84A1,
AT-HSFA7B, AT4G11160, CHR5, CDF2, AT1G68568, AT3G32023, AT5G25490, AT4G31210, AT5G29550, LPA19, ABCB25, AT3G29420, AT4G33890, UGT87A2, AT2G05340, CEP3, AT1G60330, AT5G47130, LAP2, DAR4, AT5G54980, ZIP3, AT5G44973, AT5G15270, AT5G28487,
AT3G45490, ATL8, EDA14, AT1G35745, MIM, AT3G28550, PLAT3, MCM5, AT3G32115, PP2-B5, DES1, NAS4, SP1L2, AT2G16980, VCL1, AT5G15265, PELPK2, AT4G07583, GH3.17, HSFA7A, AT1G47480, ARG1, NIH, AT5G55380, WES1,
PXY, AT2G38152, AT1G15330, NAC032, AT2G39415, GRXS13, AT4G30470, TMKL1, AT4G30770, UBC26, AT1G45020, AT5G44060, AT2G16290, AT5G57391, TBL41, SKS1, AT1G58235, AT4G08056, BAM1, PDIL2-2, AT1G63950, TIM9, HSL1, AT1G60160, ARA-2,
AT5G66490, AT3G03880, TPS10, AT5G14700, AT1G14910, AT1G34560, OFP5, CYP81D1, AT5G25600, CLE26, EXL2, AT1G77160, AT4G13442, AT1G20270, AGD6, AT5G42405, PP2-A12, AT1G05140, AT1G51805, AT2G07270, AT5G48970, AT5G42660, AT4G32475, AT2G11350, AT2G32190,
AT5G07040, AT3G29260, AT1G35320, AT5G26290, CYSD2, AT1G11210, AT1G31710, AT1G48095, AT2G36730, SLK2, AT3G59190, VHA-E2, AT3G20360, AT2G35360, AT4G00890, TEL2, PDV1, AT5G05795, AT3G07185, AT2G13460, RanBPM, AT3G30837, CIPK7, AT1G22700, AT1G55270,
AT5G67350, AT3G13670, AT4G27220, AT2G26780, DIN11, AT3G52480, WRKY59, AT1G63220, AT5G16090, AT1G03730, AT5G42360, AT5G06970, IQD13, AT5G55980, AT5G16550, AT2G22805, AT5G66550, AT1G60750, AT3G10930, AT2G16019, AT3G07810, ACR10, AT4G07990, AT3G31810, BRX,
AT1G04890, AT4G15080, AT5G48750, AT4G20006, AT1G79510, AT1G01225, AT4G13100, LOX5, FUT5, AT1G80745, ACLA-2, MIR394a, AT1G54650, UPI, AT3G27610, AT4G29100, AT4G03813, AT2G15340, AT2G27850, AT3G59740, ARP4, MOD1, AT3G04960, AT2G18600, BRXL4,
AT3G20640, AT4G24265, GalAK, AT2G14280, AT3G27800, NHL12, AT1G70220, UBC6, SDG11, AT4G03030, NRPD1B, AT3G01870, AT1G70280, AT5G36300, CLE20, NAC084, AT5G26990, ENODL8, ATSYP24, AT3G29220, AT1G76405, PHS2, AT3G10460, MFP1, AT5G53090,
SETH6, NAC105, PRP40A, AT5G19540, AT1G22080, AT3G19895, AT3G19890, LDA, MYB2, AT1G21320, AT5G28469, AT4G34760, AT2G07300, AT1G03687, AT1G27820, TCP4, AT4G08460, HP6, ACA1, AT4G04180, AT3G55840, AT1G03920, AT2G43235, AT1G19370, AT1G31220,
AT4G07675, AT3G45965, ECHIA, TLP1, ABF2, AT3G23420, IRX14, WAVE2, AT3G59210, BOR1, AT3G23200, AT5G22460, AT3G44820, GRX480, NAC028, AT5G65600, TRFL2, AT3G17340, AT3G10970, AT4G13992, RTE1, AT1G11670, AT4G32050, HOL1, AT2G04790,
AT2G31820, AT2G32240, AT1G21140, AT5G39230, AT3G15980, NRPE5, AT1G35920, TPS12, AT4G28670, AT1G06720, AT1G13360, AT1G67480, RCAR3, AT2G13760, GRV2, NAC083, AT5G14120, AT1G04670, AT4G15670, AT5G47225, AT1G10900, AT4G09750, MSRB8, EMB2656, AT5G59660,
SDT, IDD7, CSN5A, GRF4, AT4G14650, AT1G74790, TCL2, AT1G60783, AT1G31355, AT1G75388, AT3G26747, SYN2, AT2G03740, AT3G52055, ATCSLC08, AT5G31804, AT1G63520, AT3G44640, MEF19, AT4G12980, AT1G61320, AT2G18780, GH9B5, RUB1, AT4G38670,
AT2G22520, GTR1, AT2G40130, AT3G18779, APG9, AT5G38790, SWEET13, AT5G52750, CLE44, AT1G07200, BUBR1, AT2G02060, AT3G14820, AT2G16535, DPA4, AT4G28690, AT2G15170, AT1G69790, XIH, AT4G12640, AT1G72500, AT1G06149, AT3G63380, AT1G64050, ADF10,
AT5G25240, AT4G31880, AT2G12780, FMA, AT3G58590, AT3G42590, AT5G24250, AT3G44140, AT4G26120, AT2G06770, VAD1, AT1G51520, AT4G31430, GDPD3, GSTU22, AT1G13607, AT2G26380, AT4G26385, VLN2, DUF 10, EMB2759, PHT4;1, 4CL3, AT4G27660, PDE135,
RHM1, HB40, AT1G10980, AT2G25430, VLN4, AT5G26749, AT1G42470, GAE6, AAP7, AT2G28810, AT4G37570, AT1G63750, AT2G20030, AT1G33250, AT3G03930, AT3G58310, AT5G64420, LRE, AT5G41450, AT4G23370, AT3G42550, AT2G14510, AT1G55210, FAR1, OPT4,
AT5G63190, AT5G56430, AT5G57790, AT1G58420, AT2G29590, AT4G01575, NAC066, AT3G02770, LOX3, AT2G31215, AT5G52882, HSP81-2, AT5G49540, AT1G64610, AT2G36580, AT1G09400, AT4G24860, PUT2, AT3G28960, AT2G40430, MIR839, AT2G15320, AT1G14010, NINJA, AT3G06180,
AT5G52965, TPR5, AT4G26280, bHLH104, AT3G07115, SOB3, AT4G38100, NPH3, PFD3, AT2G46630, AT2G02700, CBL2, ULP1D, AT5G42965, AT2G15440, AT4G00130, FAP2, AT5G60700, AT5G20225, APS2, AT1G15240, SWEET4, CARA, AT5G35930, YUC5,
AT3G42220, cICDH, KRP2, AT1G27190, AT1G51980, AT1G30690, EXPA15, EMB2816, HMG1, HIR2, AT1G61740, AT1G05520, SMU1, AT4G13620, BOA, AT4G25433, AT1G66450, AT3G33163, AT3G03270, AT3G15480, AT1G27690, AT3G13225, AT5G44005, AT2G25650, TIM44-2,
AT2G38900, BAT1, AT4G06491, AT4G16490, AT2G04260, RMI1, AT3G23970, AT1G23440, AT3G30187, SUP, AT1G30925, RBL10, RPL9, AT1G50730, AT1G10820, AT5G25290, AT4G11211, AT1G77600, AT1G72190, AT5G05090, PP2-A10, AT3G43880, AT3G27809, ABCI8, AT5G04080,
AGL38, AT1G75900, AT3G30705, GAUT13, AT1G54095, AT5G39520, AT2G46890, MSL5, CAD3, AT4G29450, AT1G15160, AT4G17150, AT5G46430, AT2G01220, AATP1, ENP, AT2G02498, AT5G24320, PUB17, AT5G39120, AT2G19940, AT5G28892, FAF3, AT1G58460, AT5G06610,
AT2G06562, AT1G74910, AT3G24230, AT3G11230, AT2G14180, TSD2, AT5G04730, AT3G26782, AT2G38510, MIR166g, AT5G46295, AT1G05805, AT1G66173, AT5G59105, AT5G49870, AT4G10845, AT2G06400, AT5G49334, AT3G22104, COI1, AT3G60800, AT2G18721, AT5G16720, AT3G43095, GIK,
AT3G49930, AT3G53680, AT1G18610, AT2G16367, AT5G65925, AT5G59110, AT3G54440, AT1G59660, AT4G14020, CUC1, DAG2, AT3G42470, LPD1, WRKY32, PRP39-2, AT1G16500, AT1G57850, AT1G74840, AT2G19610, ZPR2, PROT2, TLP9, AT1G11120, AT5G15790, RHD4
